M14.63 Oxidative phosphorylation
Homo sapiens, BloodGen3 blood transcription modules

Module aggregate: A24
Method: co-expression across 16 blood transcriptome conditions

Genes (16):
- ACOT13 (acyl-CoA thioesterase 13)
- ATP5MF (ATP synthase membrane subunit f)
- ATP5PD (ATP synthase peripheral stalk subunit d)
- ATP5PF (ATP synthase peripheral stalk subunit F6)
- CHCHD2 (coiled-coil-helix-coiled-coil-helix domain containing 2)
- COX6A1 (cytochrome c oxidase subunit 6A1)
- LOC646630
- LSM3 (LSM3 homolog, U6 small nuclear RNA and mRNA degradation associated)
- MRPL33 (mitochondrial ribosomal protein L33)
- NDUFA1 (NADH:ubiquinone oxidoreductase subunit A1)
- NDUFA13 (NADH:ubiquinone oxidoreductase subunit A13)
- NFU1 (NFU1 iron-sulfur cluster scaffold)
- NUDT2 (nudix hydrolase 2)
- PLGRKT (plasminogen receptor with a C-terminal lysine)
- PSMD10 (proteasome 26S subunit, non-ATPase 10)
- SNRPG (small nuclear ribonucleoprotein polypeptide G)
